Organism: Homo sapiens
Source: miEAA, GO Annotations indirect mature

microRNAs (72):
hsa-miR-374a-3p, hsa-miR-551b-5p, hsa-miR-548x-3p, hsa-miR-548e-5p, hsa-miR-145-3p, hsa-miR-548aq-3p, hsa-miR-3160-5p, hsa-miR-670-3p, hsa-miR-548aj-3p, hsa-miR-1277-5p, hsa-miR-8053, hsa-miR-26a-2-3p, hsa-miR-4291, hsa-miR-15a-5p, hsa-miR-6807-5p, hsa-miR-6861-5p, hsa-miR-873-3p, hsa-miR-26a-1-3p, hsa-miR-6838-5p, hsa-miR-6717-5p, hsa-miR-4302, hsa-miR-7157-5p, hsa-miR-3613-3p, hsa-miR-578, hsa-miR-340-5p,
hsa-miR-664b-5p, hsa-miR-190a-3p, hsa-miR-5011-5p, hsa-miR-892b, hsa-miR-7-5p, hsa-miR-526b-5p, hsa-miR-885-5p, hsa-miR-503-3p, hsa-miR-16-5p, hsa-miR-1225-3p, hsa-miR-545-3p, hsa-miR-548ae-3p, hsa-miR-497-5p, hsa-miR-548am-3p, hsa-miR-548ah-3p, hsa-miR-424-5p, hsa-miR-4482-3p, hsa-miR-4714-3p, hsa-miR-6833-5p, hsa-miR-4752, hsa-miR-8057, hsa-miR-4310, hsa-miR-6731-3p, hsa-miR-15b-5p, hsa-miR-6822-3p,
hsa-miR-548j-3p, hsa-miR-892c-5p, hsa-miR-760, hsa-miR-548p, hsa-miR-5189-3p, hsa-miR-644a, hsa-miR-4463, hsa-miR-195-5p, hsa-miR-136-3p, hsa-miR-149-5p, hsa-miR-4762-3p, hsa-miR-541-5p, hsa-miR-6077, hsa-miR-186-3p, hsa-miR-5582-3p, hsa-miR-4289, hsa-miR-7159-3p, hsa-miR-506-5p, hsa-miR-4252, hsa-miR-1233-3p, hsa-miR-3159, hsa-miR-3190-3p

microRNA set: diphosphoinositol-pentakisphosphate kinase activity (GO:0033857)
